acetate metabolic process
Mus musculus, Gene Ontology annotations

The chemical reactions and pathways involving acetate, the anion of acetic acid.

Identifier: GO:0006083
Synonyms: acetate metabolism
Parent terms: is a monocarboxylic acid metabolic process
Child terms with annotated genes: acetate biosynthetic process (2)
Aspect: biological process
Evidence codes: IGI genetic interaction; TAS traceable author statement

Genes annotated directly (2):
- Aspa (aspartoacylase): acts upstream of or within, TAS PMID:10837925 | involved in, IGI with Aspa PMID:28077719
- Nat8l (N-acetyltransferase 8-like): involved in, IGI with Nat8l PMID:28077719

Further genes annotated to more specific terms (2):
Acss2, Acss1
